Gene set: Deaminase Activity (GO:0019239)
Species: Homo sapiens
Database: Enrichr library GO Molecular Function 2026
Set type: genes annotated to a Gene Ontology molecular function
Resource: http://www.geneontology.org/

Genes (26):
- ADA (adenosine deaminase)
- ADA2 (adenosine deaminase 2)
- ADAD1 (adenosine deaminase domain containing 1)
- ADAD2 (adenosine deaminase domain containing 2)
- ADAR (adenosine deaminase RNA specific)
- ADARB1 (adenosine deaminase RNA specific B1)
- ADARB2 (adenosine deaminase RNA specific B2 (inactive))
- AICDA (activation induced cytidine deaminase)
- APOBEC1 (apolipoprotein B mRNA editing enzyme catalytic subunit 1)
- APOBEC2 (apolipoprotein B mRNA editing enzyme catalytic subunit 2)
- APOBEC3A (apolipoprotein B mRNA editing enzyme catalytic subunit 3A)
- APOBEC3B (apolipoprotein B mRNA editing enzyme catalytic subunit 3B)
- APOBEC3C (apolipoprotein B mRNA editing enzyme catalytic subunit 3C)
- APOBEC3D (apolipoprotein B mRNA editing enzyme catalytic subunit 3D)
- APOBEC3F (apolipoprotein B mRNA editing enzyme catalytic subunit 3F)
- APOBEC3G (apolipoprotein B mRNA editing enzyme catalytic subunit 3G)
- APOBEC3H (apolipoprotein B mRNA editing enzyme catalytic subunit 3H)
- CDA (cytidine deaminase)
- CDADC1 (cytidine and dCMP deaminase domain containing 1)
- DCTD (dCMP deaminase)
- GDA (guanine deaminase)
- GNPDA1 (glucosamine-6-phosphate deaminase 1)
- GNPDA2 (glucosamine-6-phosphate deaminase 2)
- LACC1 (laccase domain multifunctional purine nucleosidase 1)
- MAPDA (N6-Methyl-AMP deaminase)
- RIDA (reactive intermediate imine deaminase A)
